Gene list: PMC7576810-41419 2020 3099 MOESM9 ESM.xlsx-other EVI1 Interacting proteins-Previously Reported EVI1 Interacting Proteins MECOM
Species: Homo sapiens
Database: Enrichr library Rummagene transcription factors
Study: PMC7576810
Set type: gene sets mined from supplementary tables of open-access papers
Resource: https://rummagene.com/

Genes (96):
ADNP AKT1 ARID1B CAVIN1 CBFB CCT2 CCT6A CDC42BPB CHD4 CREB1 CREM CSNK2A1 CSNK2A2 CSNK2A3 CSNK2B CTBP1 CTBP2 DDB1 DNMT3A DNMT3B DYNC1H1 DYNC1I2 EZH2 FOS FOSB
FOSL2 GATAD2B GTF2I H2AZ1 HADHA HCFC1 HDAC1 HDAC2 HDAC4 HIC1 HNRNPF HNRNPU IMMT JUN JUNB KAT2A KAT2B LMNA MAPK8 MECOM MRE11 MSH2 MSH3 MSH6 NUP133
NUP160 NUP205 NUP93 PARP1 PFKP PKP1 PLEC PPIA PPP1CA PPP1R9B PRDX1 PRKDC RAD50 RAN RBBP4 RPS19 RRAS2 RSU1 RUVBL1 RUVBL2 SMAD3 SMARCA5 SMARCC2 SMARCE1 SMC1A
SMC2 SMC3 SMC4 SMCHD1 SON SPI1 STAG2 TBL1XR1 TJP1 TP53BP1 TRPS1 TSPYL1 TSPYL6 UPF1 USP7 XRCC5 XRCC6 YY1 ZNF148 ZNF281 ZNF516
